Organism: Homo sapiens
Source: miEAA, NPInter mature

microRNAs (32):
- hsa-miR-1228-3p
- hsa-miR-1263
- hsa-miR-1321
- hsa-miR-139-3p
- hsa-miR-145-3p
- hsa-miR-149-3p
- hsa-miR-192-3p
- hsa-miR-199a-5p
- hsa-miR-199b-5p
- hsa-miR-215-5p
- hsa-miR-216a-3p
- hsa-miR-27a-3p
- hsa-miR-27b-3p
- hsa-miR-30b-3p
- hsa-miR-320e
- hsa-miR-335-3p
- hsa-miR-370-3p
- hsa-miR-379-3p
- hsa-miR-421
- hsa-miR-4251
- hsa-miR-4267
- hsa-miR-4278
- hsa-miR-4302
- hsa-miR-4323
- hsa-miR-5195-3p
- hsa-miR-520a-3p
- hsa-miR-525-3p
- hsa-miR-582-3p
- hsa-miR-613
- hsa-miR-625-3p
- hsa-miR-6893-3p
- hsa-miR-7-2-3p

microRNA set: ACOT8
